ZHX3 (zinc fingers and homeoboxes 3)
Homo sapiens, ChEA3 tissue library, osteoblast

Content: genes co-expressed with the factor in samples of this tissue

Co-expressed genes (300):
FOXO3 ACSL1 CACNB2 FMO4 SVEP1 CTDSPL LAMA2 FOXO1 ADARB1 TTPAL URB1 STIM1 KLF15 BCL6 MMP7 RP11-211G3.2 HOXD11 PIK3R1 IL1R1 CDIPT HOXA11 JDP2 MPZL1 FAM20A CILP
HAND2 HOXA13 TNRC18 SLC2A10 NR2F1 ARHGAP6 WEE1 PPARG MTMR10 PTX3 ELF1 RP11-1277A3.2 GPX3 SNX18 PNMA8B HOXA10 NADK ITPKC CAT CNOT12 HR RIN2 TBC1D16 SCARF2 TIMP4
TNFRSF1A HOXD10 MEGF8 ANGPT1 TNRC6A SSR4P1 POM121L3P ROR2 SLC35E2B AKR1C2 ZBTB16 UBE3B CCND3P1 TEX2 SIAH2 SERPINF1 ARSA CDH20 PIP5K1C ZNF516 CUEDC1 FMO2 HS3ST4 TECPR2 CFH
SSH2 TSPAN32 FBLN5 DLG5 CYP2T1P MAP3K6 EFEMP1 WASF3 PRKD1 TCF4 MAOA ATP8B4 ZCCHC24 TBKBP1 B3GNT9 CSRNP3 LBH SRPX SOX13 FBLN1 SLC26A6 PDGFD ACSS1 DNAAF9 PER1
GOPC C4B CPM HDAC7 ITSN1 RGCC TANC2 CPEB3 SCN1A NCK1 CTD-3107M8.2 TMEM204 STAT3 CEBPD GRAMD4 NAPRT AKR1C3 SCX RP11-475E11.9 NFIA ZNF497 ANGPTL7 SBNO2 NUDT4 GPM6B
CPD PTGFR TMT1A CHD2 FMO1 OR10AB1P SLC9A9 MORF4L1P5 FBXO31 CTDSP2 DGCR2 NEBL MAN2B1 RP13-88F20.1 EXTL2P1 RP11-430A19.2 GNAI1 CYP4F27P MAP2K5 SCARA5 TMEM248 SSTR5 ANKS1A TBC1D20 RP11-475C16.1
EDNRB CCDC170 NCBP2L RARRES2P2 ANTXR2 TMEM196 CSF1 TMEM176A FKBP5 SLC2A9 NBEA CILP2 RPS6KA2 JAZF1 RBM46 CIDEC AC006335.2 RP11-529I21.2 RP11-535I24.2 FOXN3 ZDHHC7 PXDC1 RP11-368J22.2 PIAS1 RFTN1
SGCE VSNL1 RP11-483K5.2 EIF4G3 FABP4 KLHL29 RXFP2 KIAA1614 ZBTB7A MMP13 CFD TSHR RP11-467L19.8 RPS7P8 EEPD1 CNTN3 GAA MTND5P32 SUSD6 VPS39 KIZ NUDT18 AVIL ACVRL1 RSPO1
JAK1 DPT CISH NABP1 EML3 STAT5A ALDH1A2 CCDC85A HERC2 CITED2 TPM3P8 AC226119.4 CLASP1 KB-1683C8.1 DENND2B MAVS MAPK14 FZD4 TMEM129 TGFBR2 SPATA6 TP53I11 NEDD9 ZNF746 DCUN1D3
ACKR1 PCOLCE MAML3 MRC2 MTOR ADRA2A DSC3 MITF SYPL2 SESN1 ACVR1B IGF2BP2 KRT223P CHRDL2 AFF1 GDPD5 CCNL1 LRP10 CLEC14A TLR4 CORIN POM121L9P COL3A1 MME TSC22D3
CTTN TMEM184C IFITM2 GOLGA3 SLC8B1 NUDT4B NUDT4P2 RPL7AP31 AC010980.2 PLAC9 MAOB ADGRA2 MYPOP MRO CREBBP TMEM176B SLC35D1 GIT2 FBH1 ZNF402P SLPI CCDC102A CADM3 GJD3 ALG2
SLC16A12 AC008155.2 MRPS21P3 CICP14 KLHL36 SETD1B CEMIP SCUBE2 PILRA RASL10B GRIA1 OBSL1 KCNK1 CDC42EP5 MYCBP2 PHKA2 SPIDR NBPF25P GGT5 ACE ELOVL5 RNASET2 ATP13A1 SLCO6A1 THRA
